lumenal side of endoplasmic reticulum membrane
Schizosaccharomyces pombe, Gene Ontology annotations

The leaflet of the endoplasmic reticulum membrane that faces the lumen, including any protein embedded in, attached to, or peripherally associated with it.

Identifier: GO:0098553
Parent terms: is a lumenal side of membrane; part of endoplasmic reticulum membrane
Aspect: cellular component
Evidence codes: IBA biological aspect of ancestor; IC inferred by curator; IDA direct assay; ISO sequence orthology; TAS traceable author statement

Genes annotated directly (9):
- alg10 (dolichyl-phosphate-glucose--glycolipid alpha-glucosyltransferase Alg10): is active in, TAS PMID:9878760
- alg12 (dolichyl-P-Man:Man(7)GlcNAc(2)-PP-dolichyl-alpha-1,6-mannosyltransferase): is active in, TAS PMID:9878760
- alg3 (dolichol-P-Man-dependent alpha(1-3) mannosyltransferase Alg3): is active in, TAS PMID:9878760
- alg6 (glucosyltransferase Alg6): is active in, TAS PMID:9878760
- alg8 (dolichyl glucosyltransferase Alg8): is active in, TAS PMID:9878760
- alg9 (mannosyltransferase complex subunit Alg9): is active in, TAS PMID:9878760
- gls1 (glucosidase I Gls1): is active in, IDA PMID:30389790
- SPOM_SPAC630.12 (lipid phosphatase): is active in, ISO
- ypf1 (aspartic endopeptidase Ypf1): is active in, IBA

Genes annotated directly: is active in, IC (4):
gaa1 gpi16 gpi17 ted1
